Organism: Homo sapiens
Source: Gene Ontology annotations
Aspect: molecular function
Evidence codes: EXP inferred from experiment; IDA direct assay; IEA electronic annotation; IMP mutant phenotype; TAS traceable author statement

Genes annotated directly (13):
- HDAC1: enables, IDA (has input STAT3) PMID:16285960; IDA (has input ZNF76) PMID:16337145; IDA PMID:17172643; IMP PMID:19182791; 3 more
- HDAC10: enables, EXP PMID:11677242; EXP PMID:11726666; EXP PMID:11739383; EXP PMID:11861901; 2 more
- HDAC2: enables, IMP (has input CIITA) PMID:19041327; TAS; IEA
- HDAC3: enables, IDA (has input STAT3) PMID:15653507; IDA PMID:17172643; IDA (has input KAT5) PMID:25301942; TAS; 1 more
- HDAC4: enables, IDA (part of negative regulation of gene expression, epigenetic) PMID:18614528; IDA (has input UniProtKB:P0DMV8) PMID:27708256; IDA (has input UniProtKB:P0DMV9) PMID:27708256; TAS; 1 more
- HDAC5: enables, IMP PMID:23867755; IEA
- HDAC6: enables, IMP (has input CTNNB1) PMID:18356165; IMP (has input MAPT; part of positive regulation of protein oligomerization) PMID:23962722; IDA PMID:24882211; IDA (has input MSH2) PMID:24882211; 8 more
- HDAC7: enables, IDA PMID:30538141; IDA (has input ALKBH5) PMID:37369679; IEA
- HDAC8: enables, IDA (has input SMC3; part of mitotic sister chromatid cohesion) PMID:22885700; IEA
- HDAC9: enables, IDA PMID:11535832; IEA
- SIRT1 (sirtuin 1): enables, IDA PMID:19934257; IDA (has input TP53) PMID:20027304; IMP (occurs in aortic endothelial cell; has input UniProtKB:F1S6Q9) PMID:20203304; IMP (has input FOXO1; occurs in adult endothelial progenitor cell) PMID:20424141; 5 more
- SIRT2 (sirtuin 2): enables, IDA PMID:17172643; IDA PMID:20543840; IMP PMID:23908241; IEA
- SIRT3 (sirtuin 3): enables, TAS

Shown not to apply (1):
- HDAC10 : enables, IDA PMID:28516954

Further genes annotated to more specific terms (9):
- HDAC11
- MIER1 (MIER1 transcriptional regulator)
- MIER2 (MIER family member 2)
- MTA2 (metastasis associated 1 family member 2)
- SIRT4 (sirtuin 4)
- SIRT5 (sirtuin 5)
- SIRT6 (sirtuin 6)
- SIRT7 (sirtuin 7)
- SUDS3 (SIN3A corepressor complex component SDS3)

GO term: protein lysine deacetylase activity
Catalysis of the reaction: Removal of an acetyl group from a lysine residue in a protein.
Identifier: GO:0033558
Synonyms: protein deacetylase activity
Parent terms: is a deacetylase activity; is a catalytic activity, acting on a protein
Child terms with annotated genes: histone deacetylase activity (22); tubulin deacetylase activity (2)
